Gene set: OTX2-AS1
Species: Homo sapiens
Database: Enrichr library lncHUB lncRNA Co-Expression
Set type: genes whose expression correlates most with the named gene across public RNA-seq samples
Resource: https://amp.pharm.mssm.edu/lnchub/

Genes (100):
- AANAT (aralkylamine N-acetyltransferase)
- ABCA4 (ATP binding cassette subfamily A member 4)
- ADAM28 (ADAM metallopeptidase domain 28)
- AIPL1 (AIP like 1 HSP90 co-chaperone)
- AMELY (amelogenin Y-linked)
- AMPD2 (adenosine monophosphate deaminase 2)
- ARR3 (arrestin 3)
- BUB1B (BUB1 mitotic checkpoint serine/threonine kinase B)
- C14orf180 (chromosome 14 open reading frame 180)
- C1QTNF5 (C1q and TNF related 5)
- CABP5 (calcium binding protein 5)
- CACHD1 (cache domain containing 1)
- CCDC177 (coiled-coil domain containing 177)
- CCNO (cyclin O)
- CDCA3 (cell division cycle associated 3)
- CDO1 (cysteine dioxygenase type 1)
- CHAT (choline O-acetyltransferase)
- CLDN19 (claudin 19)
- COL26A1 (collagen type XXVI alpha 1 chain)
- CPLX4 (complexin 4)
- CRX (cone-rod homeobox)
- DMRTA2 (DMRT like family A2)
- DNMT3A (DNA methyltransferase 3 alpha)
- EPHA8 (EPH receptor A8)
- ETV3L (ETS variant transcription factor 3 like)
- FAM161A (FAM161 centrosomal protein A)
- FHIT (fragile histidine triad diadenosine triphosphatase)
- GABRA3 (gamma-aminobutyric acid type A receptor subunit alpha3)
- GNAT1 (G protein subunit alpha transducin 1)
- GNAT2 (G protein subunit alpha transducin 2)
- GNB3 (G protein subunit beta 3)
- GPR61 (G protein-coupled receptor 61)
- GRP (gastrin releasing peptide)
- HTR2C (5-hydroxytryptamine receptor 2C)
- IGDCC3 (immunoglobulin superfamily DCC subclass member 3)
- IGF2BP1 (insulin like growth factor 2 mRNA binding protein 1)
- IQSEC3 (IQ motif and Sec7 domain ArfGEF 3)
- KCNA5 (potassium voltage-gated channel subfamily A member 5)
- KCNH5 (potassium voltage-gated channel subfamily H member 5)
- KCNJ13 (potassium inwardly rectifying channel subfamily J member 13)
- LACTBL1 (lactamase beta like 1)
- LGI1 (leucine rich glioma inactivated 1)
- LMX1A (LIM homeobox transcription factor 1 alpha)
- LRIT1 (leucine rich repeat, Ig-like and transmembrane domains 1)
- MFRP (membrane frizzled-related protein)
- MSI1 (musashi RNA binding protein 1)
- NEUROG1 (neurogenin 1)
- NRL (neural retina leucine zipper)
- NRN1L (neuritin 1 like)
- NWD1 (NACHT and WD repeat domain containing 1)
- OCRL (OCRL inositol polyphosphate-5-phosphatase)
- OPN1LW (opsin 1, long wave sensitive)
- OPN1MW (opsin 1, medium wave sensitive)
- OPN1MW2 (opsin 1, medium wave sensitive 2)
- OPN1MW3 (opsin 1, medium wave sensitive 3)
- OSBP2 (oxysterol binding protein 2)
- OTX2 (orthodenticle homeobox 2)
- PAK5 (p21 (RAC1) activated kinase 5)
- PCARE (photoreceptor cilium actin regulator)
- PDC (phosducin)
- PDE6A (phosphodiesterase 6A)
- PDE6H (phosphodiesterase 6H)
- PLCE1 (phospholipase C epsilon 1)
- PLD5 (phospholipase D family member 5)
- PRND (prion like protein doppel)
- PRTG (protogenin)
- PTMS (parathymosin)
- RASL11B (RAS like family 11 member B)
- RAX (retina and anterior neural fold homeobox)
- RAX2 (retina and anterior neural fold homeobox 2)
- RBBP8 (RB binding protein 8, endonuclease)
- RBP3 (retinol binding protein 3)
- RCVRN (recoverin)
- RD3 (RD3 regulator of GUCY2D)
- RD3L (RD3 like)
- RGS7BP (regulator of G protein signaling 7 binding protein)
- RHO (rhodopsin)
- RRH (retinal pigment epithelium-derived rhodopsin homolog)
- SAG (S-antigen visual arrestin)
- SEMA6C (semaphorin 6C)
- SFRP5 (secreted frizzled related protein 5)
- SLC13A4 (solute carrier family 13 member 4)
- SLC16A8 (solute carrier family 16 member 8)
- SLC18A3 (solute carrier family 18 member A3)
- SLC1A7 (solute carrier family 1 member 7)
- SLC4A2 (solute carrier family 4 member 2)
- SMIM36 (small integral membrane protein 36)
- STIM2 (stromal interaction molecule 2)
- TACR3 (tachykinin receptor 3)
- TAFA1 (TAFA chemokine like family member 1)
- TMEM132C (transmembrane protein 132C)
- TRO (trophinin)
- TRPM3 (transient receptor potential cation channel subfamily M member 3)
- TTR (transthyretin)
- TULP1 (TUB like protein 1)
- UNC119 (unc-119 lipid binding chaperone)
- VAT1L (vesicle amine transport 1 like)
- WFIKKN2 (WAP, follistatin/kazal, immunoglobulin, kunitz and netrin domain containing 2)
- ZIC3 (Zic family zinc finger 3)
- ZIC4 (Zic family zinc finger 4)
